Organism: Aspergillus nidulans FGSC A4
Source: Gene Ontology annotations
Aspect: biological process
Evidence codes: IBA biological aspect of ancestor; IEA electronic annotation

Genes annotated directly (2):
- ANIA_04591 (phosphoribomutase PRM15): involved in, IEA
- ANIA_06490 (purine-nucleoside phosphorylase): involved in, IBA

GO term: guanosine catabolic process
The chemical reactions and pathways resulting in the breakdown of guanine, guanine riboside, a nucleoside with a wide species distribution.
Identifier: GO:0046115
Synonyms: guanosine breakdown; guanosine catabolism; guanosine degradation
Parent terms: is a guanosine metabolic process; is a guanosine-containing compound catabolic process
